isomerase activity
Rattus norvegicus, Gene Ontology annotations

Catalysis of the geometric or structural changes within one molecule. Isomerase is the systematic name for any enzyme of EC class 5.

Identifier: GO:0016853
Parent terms: is a catalytic activity
Child terms with annotated genes: racemase and epimerase activity (16); cis-trans isomerase activity (43); intramolecular oxidoreductase activity (70); intramolecular transferase activity (28); intramolecular lyase activity (1); peroxynitrite isomerase activity (1); macromolecular conformation isomerase activity (258)
Aspect: molecular function
Further genes annotated only to more specific terms: 383
Evidence codes: IDA direct assay; IEA electronic annotation; ISO sequence orthology; ISS sequence or structural similarity

Genes annotated directly (6):
- Acadm (acyl-CoA dehydrogenase medium chain): enables, IDA PMID:15850406
- Tpi1 (triosephosphate isomerase 1): enables, ISO
- Hmgcs1 (3-hydroxy-3-methylglutaryl-CoA synthase 1): enables, IDA PMID:17764185
- Rpe65 (retinoid isomerohydrolase RPE65): enables, ISS; IEA; ISO
- Gfus (GDP-L-fucose synthase): enables, ISO
- Cyp2j4 (cytochrome P450, family 2, subfamily j, polypeptide 4): enables, ISO

Genes annotated directly: enables, IEA (35):
- Fkbp11 (FKBP prolyl isomerase 11)
- Fkbp2 (FKBP prolyl isomerase 2)
- Ppial4g (peptidylprolyl isomerase A like 4G)
- Ppil1 (peptidylprolyl isomerase like 1)
- LOC134479420 (RING-type E3 ubiquitin-protein ligase PPIL2-like)
- Pin1 (peptidylprolyl cis/trans isomerase, NIMA-interacting 1)
- Cyp2j3 (cytochrome P450, family 2, subfamily j, polypeptide 3)
- LOC100911252 (peptidyl-prolyl cis-trans isomerase A-like)
- Fkbp3 (FKBP prolyl isomerase 3)
- Ppidl1 (peptidylprolyl isomerase D-like 1)
- LOC134479421 (RING-type E3 ubiquitin-protein ligase PPIL2-like)
- Fkbp15 (FKBP prolyl isomerase family member 15)
- Renbp (renin binding protein)
- ENSRNOG00000068575
- ENSRNOG00000068459
- Ppil6 (peptidylprolyl isomerase like 6)
- Fuom (fucose mutarotase)
- Fkbp10 (FKBP prolyl isomerase 10)
- ENSRNOG00000065084
- LOC134479414 (RING-type E3 ubiquitin-protein ligase PPIL2-like)
- Ppil2 (peptidylprolyl isomerase like 2)
- Nktr (natural killer cell triggering receptor)
- Ppie (peptidylprolyl isomerase E)
- Ppih (peptidylprolyl isomerase H)
- Ranbp2 (RAN binding protein 2)
- Mmut (methylmalonyl-CoA mutase)
- Pin4 (peptidylprolyl cis/trans isomerase, NIMA-interacting 4)
- Fkbp7 (FKBP prolyl isomerase 7)
- Galm (galactose mutarotase)
- Fkbp14 (FKBP prolyl isomerase 14)
- Ppial4d (peptidylprolyl isomerase A (cyclophilin A)-like 4D)
- Ppil4 (peptidylprolyl isomerase like 4)
- Ech1 (enoyl-CoA hydratase 1)
- Ppic (peptidylprolyl isomerase C)
- Ppwd1 (peptidylprolyl isomerase domain and WD repeat containing 1)
